Structure: inter-parietal bone
Species: Mus musculus
Database: Alliance of Genome Resources curated wild-type expression
Identifier: EMAPA:19017
Parent terms: is a head bone; part of vault of skull
Aspect: anatomical structure

Genes expressed here (5):
- Fgf9 (fibroblast growth factor 9): (TS25, RNA in situ) PMID:11900978
- Bcl11b (B cell leukemia/lymphoma 11B): (TS26, immunohistochemistry) PMID:25511173
- Dlk1 (delta like non-canonical Notch ligand 1): (TS24, RNA in situ) PMID:30888503
- Spp1 (secreted phosphoprotein 1): (TS25, RNA in situ) PMID:9310332; (TS25, RNA in situ) PMID:11900978; 2 more
- Fgfr2 (fibroblast growth factor receptor 2): (TS24, RNA in situ) PMID:9310332; (TS26, RNA in situ) PMID:9310332; 1 more
